# bronchial disease

Organism: Danio rerio
Source: Alliance of Genome Resources disease annotations
Further genes annotated only to more specific terms: 822
Evidence codes: IEA electronic annotation

A lower respiratory tract disease that affects the airways leading into the lungs, which is caused due to inflammation of the bronchi and bronchioles, infection, or blockage.

Associated genes (38):
- ptgs2b (prostaglandin-endoperoxide synthase 2b): marker via orthology, IEA based on Ptgs2 (Rno)
- col1a1a (collagen, type I, alpha 1a): marker via orthology, IEA based on Col1a1 (Rno)
- serpina1l (serine (or cysteine) proteinase inhibitor, clade A (alpha-1 antiproteinase, antitrypsin), member 1, like): implicated via orthology, IEA based on SERPINA1 (Hsa)
- itgb3b (integrin subunit beta 3b): implicated via orthology, IEA based on ITGB3 (Hsa)
- il17a/f3 (interleukin 17a/f3): marker via orthology, IEA based on IL17A (Hsa)
- il1fma (interleukin-1 family member A): implicated via orthology, IEA based on IL1RN (Hsa)
- ms4a17a.11 (membrane-spanning 4-domains, subfamily A, member 17A.11): implicated via orthology, IEA based on MS4A2 (Hsa)
- ifng1 (interferon gamma 1): marker via orthology, IEA based on Ifng (Rno)
- il15 (interleukin 15): marker via orthology, IEA based on IL15 (Hsa)
- tnfrsf1b (tumor necrosis factor receptor superfamily, member 1B): implicated via orthology, IEA based on TNFRSF1B (Hsa)
- chuk (component of inhibitor of nuclear factor kappa B kinase complex): marker via orthology, IEA based on Chuk (Rno)
- mbl2 (mannose binding lectin 2): implicated via orthology, IEA based on Sftpd (Rno)
- esr1 (estrogen receptor 1): implicated via orthology, IEA based on ESR1 (Hsa)
- itgb3a (integrin subunit beta 3a): implicated via orthology, IEA based on ITGB3 (Hsa)
- gpx1b (glutathione peroxidase 1b): marker via orthology, IEA based on Gpx1 (Rno)
- col1a1b (collagen, type I, alpha 1b): marker via orthology, IEA based on Col1a1 (Rno)
- gpx1a (glutathione peroxidase 1a): marker via orthology, IEA based on Gpx1 (Rno)
- ptgs2a (prostaglandin-endoperoxide synthase 2a): marker via orthology, IEA based on Ptgs2 (Rno)
- il10 (interleukin 10): marker via orthology, IEA based on IL10 (Hsa)
- sele (selectin E): implicated via orthology, IEA based on SELP (Hsa)
- tnfb (tumor necrosis factor b (TNF superfamily, member 2)): implicated via orthology, IEA based on TNF (Hsa)
- tacr1b (tachykinin receptor 1b): implicated via orthology, IEA based on Tacr1 (Rno)
- sod1 (superoxide dismutase 1, soluble): marker via orthology, IEA based on Sod1 (Rno)
- il13 (interleukin 13): implicated via orthology, IEA based on IL13 (Hsa)
- zgc:113828 (zgc:113828): implicated via orthology, IEA based on SERPINA1 (Hsa)
- tnfa (tumor necrosis factor a (TNF superfamily, member 2)): marker via orthology, IEA based on Tnf (Rno) | implicated via orthology, IEA based on TNF (Hsa)
- gata3 (GATA binding protein 3): marker via orthology, IEA based on Gata3 (Rno)
- serpina1 (serpin peptidase inhibitor, clade A (alpha-1 antiproteinase, antitrypsin), member 1): implicated via orthology, IEA based on SERPINA1 (Hsa)
- col2a1b (collagen, type II, alpha 1b): implicated via orthology, IEA based on Col2a1 (Rno)
- cd28 (CD28 molecule): implicated via orthology, IEA based on CTLA4 (Hsa)
- il17a/f1 (interleukin 17a/f1): marker via orthology, IEA based on IL17A (Hsa)
- nos2b (nitric oxide synthase 2b, inducible): marker via orthology, IEA based on Nos2 (Rno)
- selp (selectin P): implicated via orthology, IEA based on SELP (Hsa)
- nos2a (nitric oxide synthase 2a, inducible): marker via orthology, IEA based on Nos2 (Rno)
- mmp9 (matrix metallopeptidase 9): implicated via orthology, IEA based on MMP9 (Hsa)
- tacr1a (tachykinin receptor 1a): implicated via orthology, IEA based on Tacr1 (Rno)
- col2a1a (collagen, type II, alpha 1a): implicated via orthology, IEA based on Col2a1 (Rno)
- hnmt (histamine N-methyltransferase): implicated via orthology, IEA based on HNMT (Hsa)

Identifier: DOID:1176
Synonyms: bronchial diseases
Parent terms: is a lower respiratory tract disease
Child terms with annotated genes: bronchopneumonia (6); asthma (412); bronchitis (55); Bronchial Neoplasms (492); bronchiectasis (35)
